uba2
Homo sapiens, Harmonizome dataset GeneRIF Biological Term Annotations

ubiquitin-like modifier activating enzyme 2. Posttranslational modification of proteins by the addition of the small protein SUMO (see SUMO1; MIM 601912), or sumoylation, regulates protein structure and intracellular localization. SAE1 (MIM 613294) and UBA2 form a heterodimer that functions as a SUMO-activating enzyme for the sumoylation of proteins (Okuma et al., 1999 [PubMed 9920803]).[supplied by OMIM, Mar 2010] (NCBI Entrez Gene Database, 10054)

Set type: biological term
Association: gene-biological term associations from literature-supported statements describing functions of genes
Measurement: association by literature curation

Genes (6):
UBA2, KPNA1, RAD23A, XPC, KPNB1, SAE1
